# GOCC_9PLUS2_MOTILE_CILIUM

Organism: Homo sapiens
Source: MSigDB 2026.2.Hs, GO cellular component

9+2 motile cilium

Members (284):
ABHD2, ADAM32, ADGB, AK1, AK2, AK7, AK8, AKAP3, AKAP4, ATG16L1, ATP1A1, ATP1A4, ATP1B1, ATP1B3, ATP2B4, BBOF1, C11orf42, CABCOCO1, CABS1, CABYR, CALM1, CALM2, CALM3, CATSPER1, CATSPER2,
CATSPER3, CATSPER4, CATSPERB, CATSPERD, CATSPERE, CATSPERG, CATSPERH, CATSPERQ, CATSPERT, CATSPERZ, CBY1, CBY3, CCDC146, CCDC172, CCDC181, CCDC34, CCDC42, CCR6, CD52, CETN1, CETN2, CFAP107, CFAP119, CFAP126, CFAP141,
CFAP144, CFAP161, CFAP20, CFAP206, CFAP210, CFAP221, CFAP251, CFAP276, CFAP43, CFAP45, CFAP52, CFAP53, CFAP57, CFAP58, CFAP61, CFAP65, CFAP68, CFAP69, CFAP70, CFAP74, CFAP77, CFAP90, CFAP95, CIBAR1, CIMAP1A,
CIMIP2A, CIMIP2C, CIMIP4, CLPSL2, CLXN, CNBD2, CROCC, CST11, CT55, CTSH, CUL3, CYB5D1, DCDC2C, DDX6, DEFB1, DNAH1, DNAH10, DNAH11, DNAH12, DNAH14, DNAH17, DNAH2, DNAH3, DNAH5, DNAH6,
DNAH7, DNAH8, DNAH9, DNAI1, DNAI2, DNAJB13, DNALI1, DNHD1, DRC1, DRC3, DRC4, DRC5, DRC8, DRC9, DRD2, DUSP21, DYDC1, DYNC2H1, DYNLL2, DYNLT4, EFCAB6, EFCAB9, EFHB, EFHC1, EFHC2,
ENKUR, EPPIN, FHAD1, FLACC1, FSCB, FSIP2, GABARAP, GARIN2, GK2, GSTM3, HSP90AA1, HSPD1, HVCN1, HYAL3, HYDIN, IFT172, IFT27, IFT81, IFT88, IL4I1, IQUB, IRGC, KATNIP, KCNU1, KIF2A,
KIF9, LDHA, LDHC, LRRC23, LRRC46, LYZL4, LYZL6, MNS1, MORN5, MROH2B, MYCBPAP, NEK5, NHERF1, NME5, NME7, NME8, NSUN7, OAZ3, ODAD1, ODAD3, ODAD4, ODF1, ODF2, PACRG, PCDH11Y,
PFKM, PGAM4, PGK2, PIERCE1, PIERCE2, PMFBP1, PPP3R2, PRKACA, PSMA6, PTCHD3, QRICH2, RAP1A, RHO, RIBC1, RIBC2, RNF38, ROPN1L, RPGR, RSPH1, RSPH10B, RSPH10B2, RSPH14, RSPH3, RSPH4A, RSPH6A,
RSPH9, SAXO1, SAXO2, SAXO4, SCNN1A, SEPTIN10, SEPTIN12, SEPTIN2, SEPTIN4, SEPTIN6, SEPTIN7, SLC22A14, SLC26A3, SLC26A6, SLC26A8, SLC9B1, SLC9B2, SLIRP, SPA17, SPACA3, SPACA5, SPACA5B, SPACA9, SPAG16, SPAG6,
SPAG8, SPATA19, SPATA3, SPATA33, SPATA7, SPEF1, SPEF2, SPMIP10, SPMIP11, SPMIP6, SPMIP8, SPMIP9, SQSTM1, SSX1, TACR1, TACR2, TACR3, TBC1D21, TCP11, TCP11X1, TCP11X2, TEKT1, TEKT2, TEKT3, TEKT4,
TEKT5, TEKTIP1, TEKTL1, TEX55, TLE6, TMEM217, TMEM232, TOMM20, TPPP2, TSGA10, TSSK3, TSSK4, TSSK6, TTC29, TTLL3, TTLL8, TUBA1A, TUBA3D, TUBB, TUBB1, TUBB2A, TUBB2B, TUBB3, TUBB4A, TUBB4B,
TUBB8, TXNDC2, UNC119B, USP26, VDAC2, VPS13A, WBP2NL, WDR19, ZMYND12

Exact source: GO:0097729
